Organism: Homo sapiens
Source: Harmonizome dataset PFOCR Pathway Figure Associations 2024
Set type: pathway
Association: protein-pathway associations extracted from figures in published literature
Measurement: association by literature curation

Genes (27):
PI15, CDK2, CCNB3, CDC7, CCNE1, TFDP1, SKP2, PLK1, WEE1, CDC25C, CDC6, RBL1, CCND2, PCNA, CCNA1, CCNB2, CCND3, CCNA2, GSK3B, CDK6, CCNE2, CDKN1B, CCNH, ABL1, RB1,
CCNB1, CDK4

Gene list: PMC2818318__F4
Regulation of Cell Cycle and RNA Transcription Genes Identified by Microarray Analysis of PC-3 Human Prostate Cancer Cells Treated with Luteolin (Pathway Figure Optical Character Recognition, )
Study: PMC2818318
Link: https://pfocr.wikipathways.org/figures/PMC2818318__F4.html
